Organism: Homo sapiens
Source: ChEA3 tissue library, fibroblast
Content: genes co-expressed with the factor in samples of this tissue

Co-expressed genes (300):
SELENON, MLLT1, CLSTN1, PRKACA, MINK1, CNTNAP1, NUCB1, PLXNB2, FKBP10, HNRNPUL2-BSCL2, PACS1, TFE3, ATN1, WDTC1, POFUT2, CTIF, ABCA2, PRKCSH, SLC38A10, PTPN23, LAMB2, DLST, ARHGAP23, WIZ, NFE2L1,
EHBP1L1, MRC2, TIMP2, CIC, ZC3H7B, CTSZ, GRINA, MYO1C, AP2A1, LAMP1, NDST1, SLC39A7, CD99L2, INPPL1, ZDHHC8, BCL9L, RXRB, LENG8, MAPKAPK2, ANAPC2, CNOT12, NLGN2, LASP1, KIRREL1, MGAT4B,
GANAB, MAN2B1, TGOLN2, CIZ1, DNAJB2, PPP1R18, SYDE1, FBRS, GNAI2, RAB11FIP3, ADCY6, SPEG, ACTN4, ARHGDIA, GALNT2, GNB2, CD81, DMPK, AP2A2, GPR107, PLXND1, CHPF2, DVL3, SCAF1, PLBD2,
HDAC7, ZFAND3, APP, CERCAM, MLLT6, ZMIZ2, PPP1R12C, ZNF865, RING1, SUN2, SH3GLB2, TNRC18, MAP4, RAI1, SYMPK, RRBP1, LRP1, TNK2, MGRN1, PIEZO1, ARHGEF17, CEP170B, STIM1, PTMS, CAMTA2,
LTBP3, ANKRD52, PPDPF, MAST2, RELA, CTDSP1, SKI, MEGF8, HSPG2, GPC1, P4HB, CDC42BPB, EXOC7, RUSF1, PPP6R1, COL1A1, USF2, NAGLU, ERF, ANXA6, TBC1D9B, MAP7D1, GSK3A, EML3, PPP1R9B,
TTYH3, PIP5K1C, LMF2, FLNA, FURIN, TMEM214, KIFC2, TMEM259, MARVELD1, TSC22D4, SMPD1, GNB1, PLEKHM2, LRP10, SEC16A, ERGIC1, ISY1-RAB43, CUEDC1, INF2, GNA11, RAB5C, RAB11FIP5, ADGRA2, COL1A2, ACIN1,
ZNF512B, ZSWIM8, SLC2A4RG, NCKAP5L, ATXN2L, CTDSP2, BAG6, SLC9A1, CD151, ECE1, PI4KA, TNS2, NCOR2, PTPA, PLXNA3, SORBS3, NOMO1, NUMA1, PPARD, CLPTM1, ATP8B2, ARHGEF25, TEAD3, SYVN1, NIBAN2,
CDC42EP1, EVC, ADD1, ULK1, TMEM240, UBXN6, ZBTB47, CTDNEP1, ABL1, TLE5, BTBD2, SH2B1, C15orf62, MAN2B2, DAG1, TMEM94, MMP14, MED25, SDF4, SLC4A2, G6PD, AC138969.4, CYTH3, CAVIN1, TMED9,
P3H3, AKT1, BCL2L2, LZTS2, ABR, MOGS, RAPGEF1, TBKBP1, UBE2Z, EHD2, DLG4, SAMD4B, MYH9, LOXL2, BACE1, TEX261, ATXN7L3, CD248, SRC, ARHGEF1, LZTR1, GDI1, PEA15, USP20, MAPK3,
GLYR1, MPRIP, CRTC2, SSC5D, RAB5B, PLXNA1, COL16A1, EVI5L, PTPRM, SF1, MAN1B1, NRBP2, DCTN1, MYOF, CUL7, LRP5, TMEM184B, KANK2, GNAS, POLR2A, TLN1, GIPC1, RIN3, ZBTB7B, NOMO2,
ZBTB4, ENGASE, SCAMP4, PLXNB3, MBTPS1, KDELR1, ACADVL, U2AF2, GBF1, PTK7, KDM2A, SBNO2, MBOAT7, VASN, MEF2D, EMILIN1, TESK1, RIPOR1, PCDHGC3, CSNK1D, ZDHHC5, TOM1L2, SNRNP70, TRAF7, FAM20C,
NPIPA1, NUMBL, CBX7, STAT6, CHPF, SLC44A2, GLIS2, TTC7A, PIK3R2, PRRC2A, ENTREP3, SLC35E2B, TNFSF12, APH1A, KMT2B, CHD3, TAOK2, AKT1S1, PHF1, PKD1, UPF1, PXN, LIMK1, SLC12A4, ARHGEF2

Transcription factor: ATF6B (activating transcription factor 6 beta)
